# Secondary thrombocytopenia

Organism: Homo sapiens
Source: Enrichr library PheWeb 2019
Set type: genes mapped to variants associated with a trait
Resource: http://pheweb.sph.umich.edu/

Genes (16):
- ZMIZ1 (zinc finger MIZ-type containing 1)
- TMEM132B (transmembrane protein 132B)
- RPL10L (ribosomal protein L10 like)
- DCAF6 (DDB1 and CUL4 associated factor 6)
- KDM4C (lysine demethylase 4C)
- LINC01548 (long independently transcribed non-coding RNA 1548)
- CDK6 (cyclin dependent kinase 6)
- HAS2 (hyaluronan synthase 2)
- SLC27A1 (solute carrier family 27 member 1)
- SPANXN3 (SPANX family member N3)
- CDC73 (cell division cycle 73)
- LPCAT1 (lysophosphatidylcholine acyltransferase 1)
- TIPRL (TOR signaling pathway regulator)
- PTPRM (protein tyrosine phosphatase receptor type M)
- TBC1D32 (TBC1 domain family member 32)
- SLAMF9 (SLAM family member 9)
